tongue disease
Drosophila melanogaster, Alliance of Genome Resources disease annotations

A mouth disease located in the tongue.

Identifier: DOID:10944
Synonyms: microglossia; microglossias; tongue diseases
Parent terms: is a mouth disease
Child terms with annotated genes: ankyloglossia (1); Tongue Neoplasms (23)
Evidence codes: IEA electronic annotation

Associated genes (6):
- kay (kayak): marker via orthology, IEA based on Fos (Rno)
- Ras85D (Ras oncogene at 85D): implicated via orthology, IEA based on HRAS (Hsa)
- p53 (p53): implicated via orthology, IEA based on TP53 (Hsa), Tp53 (Rno) | marker via orthology, IEA based on Tp53 (Rno)
- Sod2 (Superoxide dismutase 2 (Mn)): marker via orthology, IEA based on SOD2 (Hsa)
- Jra (Jun-related antigen): marker via orthology, IEA based on Junb (Rno)
- Ogg1 (8-oxoguanine DNA glycosylase): marker via orthology, IEA based on OGG1 (Hsa)

Further genes annotated to more specific terms (21):
btl CD98hc CycD D Diap1 Diap2 Eaat1 Egfr FANCI Fancl Fancm frtz gb hop htl JhI-21 Mkk4 mnd Psi rictor rk
